Organism: Canis lupus familiaris
Source: Gene Ontology annotations
Aspect: molecular function
Evidence codes: IBA biological aspect of ancestor; IEA electronic annotation

Genes annotated directly (1):
- GSTZ1 (glutathione S-transferase zeta 1): enables, IEA; IBA

GO term: maleylacetoacetate isomerase activity
Catalysis of the reaction: 4-maleylacetoacetate = 4-fumarylacetoacetate.
Identifier: GO:0016034
Parent terms: is a cis-trans isomerase activity
